# RH 1 CTD 00003644

Organism: Homo sapiens
Source: Enrichr library DSigDB
Set type: genes related to a drug: targets, kinase assay hits, perturbation signatures and literature links
Resource: http://tanlab.ucdenver.edu/DSigDB/DSigDBv1.0/

Genes (19):
CFTR, OPRD1, IL1B, NR2E3, TDP1, ATXN2, EPAS1, SENP8, NFE2L2, POR, SMAD3, NQO1, DRD3, NCOA1, NCOA3, MITF, PAX8, TNFRSF10B, OPRM1
